Organism: Homo sapiens
Source: Harmonizome dataset DepMap CRISPR Gene Dependency
Set type: cell line
Association: gene-cell line associations by sensitivity of cell line to gene knockdown
Measurement: relative cell proliferation

Genes (1047):
NRK, DEFB123, RAB3B, BARX2, FOXP4, SERPINA7, AGT, USP29, MAPK9, LY6G6C, C1orf94, LY6H, VSIG1, TMPRSS11F, GUCA2B, NFIX, RAB9B, F10, CCDC172, CASP14, BEX2, IL1RAPL2, PATE3, FOXC1, ZCCHC12,
GNB5, FAM149B1, SMIM17, RSPO3, ATP5MC3, USP51, PROZ, FNDC5, TDRP, ZNF783, CACHD1, TCEAL3, HNRNPH2, SPATA19, AREL1, NCR2, XAGE5, MCU, KLHL5, SLC25A53, TAF7L, RBBP9, CRYM, WIPI2, ARL8A,
ZNF746, NUDT13, TMEM209, GJA10, SPIN3, SMAP2, TLR5, TCEAL2, NNMT, GUCY2F, ZNF639, GJB4, OR4D6, ASPG, ZNF777, SULT2A1, SEC16B, PPP2R5A, C20orf202, ZNF577, SIGLECL1, TSPAN33, UBE2R2, HPF1, ZIM2,
TSPO2, GRINA, VAMP1, KCTD13, RAD54B, CD4, NLRP9, NKAIN1, DCX, WDR31, CCDC73, ZG16, TRIML2, DAB2IP, FAM199X, IRS4, P4HA1, OCM, GJB3, OR51A4, APOL3, PTPRR, VSTM5, CSF3R, LRRC14,
TOP1MT, NLRP5, NAP1L1, UBR7, TCEAL4, ITGB1BP1, FAM163A, KCNK17, DYNLT5, BSND, TMEM121, C1QTNF3, WDR72, OR2AG2, EBF4, CDC42BPA, HTR1E, NTS, SERINC2, ZNF208, MAK, INSL5, ZNF250, ZNF534, KAT6B,
TBXT, HLA-E, ACAA2, AMZ1, ZNF625, SEZ6L2, ANGEL2, CCDC136, FPR3, TIMM17B, INMT, APOLD1, ROPN1B, OR6C70, DBN1, CCDC28B, EML1, SLC37A2, GPT, RIIAD1, PRKAB2, PLBD1, GPR161, TMEM141, CD160,
MAT1A, SPATA17, LY6E, RBAK, ZNF20, CPA4, MORF4L2, PGC, FRS3, TTC39A, GLB1L3, HTR3B, CATSPERQ, CCDC68, SLC17A8, CDC42BPB, JPT1, GJA4, CYP2C18, GNG12, ADSS1, C12orf60, TRERF1, SLC33A2, DCDC2B,
DYNLT3, LY6G5C, GLRX, TRO, CTSS, LRRC42, RNF146, ZFP69B, PPT1, ZNF583, LRRC24, BAG1, SSX1, EMCN, GLT6D1, SLC6A12, PBDC1, TMOD2, OR52N1, PWWP3B, TRPC5, C1orf216, NUP62CL, ATXN3, PSD3,
C9orf153, NPL, FBLN5, OR56B1, CFAP144, GPR68, SMAD7, TMEM31, ZNF786, RBM27, MROH9, CBX3, UVSSA, CSN2, LCP2, KCTD9, TMEM255B, SFT2D2, AQP11, DTD1, NUDT12, CIBAR2, F7, DMXL2, PTPRZ1,
BAMBI, ENDOU, TMCO5A, HAL, AKAP14, MBD1, ELAC1, CFAP57, MAGEA1, GPRC5A, ELOVL2, PARP3, SRPX2, CR2, GML, SMLR1, MSH4, ACBD6, ZNF454, TXNDC12, METTL4, SNX19, PSORS1C1, KLHDC10, AK3,
SLC10A5, CCDC54, FCAR, SERPINA3, NT5C1A, CLDN22, CIMAP2, C1QTNF5, F11, TNNI3, ZMYND11, JARID2, ANKMY1, EFCAB7, HIGD1A, DNAAF9, TSPAN17, PIN1, PPIF, SAR1A, OTOA, KIDINS220, STX19, TMEM276, ZNF134,
TCEANC2, GJB5, NEUROD4, IYD, TRAP1, IFT46, ZFP41, GPIHBP1, TSSK3, TES, CD36, HPDL, CC2D1B, LURAP1, WFDC13, P2RY10, OR52D1, FXYD5, GLA, H4C16, SYCP2L, GSDME, OARD1, DNALI1, LALBA,
THNSL2, ENTPD1, EGR2, LY86, PTK6, PCNX2, ZNF416, FXYD2, GOLGA5, EQTN, AP3M1, ZBTB44, TMEM17, MTSS2, CDADC1, PHF11, OXGR1, FBXO43, HPCA, IRF2, MCCC2, SLC39A4, REN, SPZ1, HLA-DPB1,
SNX25, TPTE2, JOSD1, TMEM126B, RNASE12, TM9SF2, PAAF1, MARCHF10, PIH1D2, RDH13, SH3BP1, ABLIM2, ZNF544, MAPKAPK3, DCLRE1A, ITGB4, CSMD2, LCN15, GHRHR, ZNF470, RBM6, BMAL1, MORN2, MRRF, GNG10,
FOXR1, POU2AF3, TMEM61, RGL3, ODF2L, HOXD10, NXT2, IGFBP5, AK9, SENP7, IFIH1, TBC1D8B, SPACDR, TMEM9, TFAP2A, PLA2G12B, MCAM, PLLP, FAM53A, PCSK9, SCRT1, BTBD7, CLDN19, COL20A1, KLHL30,
ZBTB8B, IL5, IL36G, COQ10B, NCR3LG1, NHERF4, KIFC2, HYDIN, FTSJ1, PIGC, CDK18, OR1L8, FCAMR, TFF3, SLC45A3, ARMCX6, IFRD1, UPK2, C1orf56, HDAC2, ZDHHC7, ZNF621, RPS6KC1, TTC12, ZSWIM7,
ATG4C, SLC6A9, NLRP12, OPRL1, NAP1L4, RSPO1, MYOZ1, FGGY, FBP2, TMEM52, ENDOD1, THRSP, PIMREG, CNEP1R1, PRSS58, FCER1A, ZNF667, XKRX, OR52K1, ASAP2, GAS7, TAS2R38, KCTD14, ALKAL2, FMC1,
TTC22, ZNF627, PRKACA, TMEM53, DYM, PLAC8, CCDC106, NXPE3, ISX, TYRP1, ZNF790, CCDC167, PARK7, TMEM234, MARCHF3, PICALM, XPR1, PYCR3, BATF3, ZNF730, DEFB135, ARL6IP1, GAS2L3, BDKRB1, SFMBT1,
CD33, EDN2, OCSTAMP, CDK17, SFR1, FAM169A, RALGPS1, SLFNL1, AIPL1, KLHL32, DEFB115, CYP21A2, ADHFE1, SIGLEC8, ZNF350, RBM41, CLPSL2, KBTBD12, NABP1, KLF17, GLO1, PCP4, SSR1, TMEM129, OPTN,
KHDRBS1, OR5D18, POLI, IL22, GPR157, ERG, BCL2L14, FCHO2, PICK1, PDE4B, C1GALT1C1, BTBD16, SSH2, SLC19A2, SMDT1, C17orf67, ZNF586, ATAD1, IFI35, VN1R2, TMEM92, ZNF607, SLC35E2B, GFUS, BTG3,
SVIP, PDE6B, SMAD2, POLR3G, PGLYRP3, NANOS3, KDELR3, ABITRAM, YY1AP1, SLC17A2, DEFB118, RNF11, LAT, KDM5C, FBXO2, ATP6V0A4, HOXB1, TRIM41, GCLM, TEKT2, DAGLB, MCTS1, TDP2, EXOG, RAB19,
ELAVL3, THAP10, OGFR, RNF169, FANCD2, EFCAB14, TIAM2, ZNF398, ZNF322, FOXJ3, ARPC1A, CALB2, ZNF12, DPCD, ATP2B2, HPR, ASPHD1, DPP8, SUGCT, ZNF282, COL9A2, ACOT11, HDDC3, ZNF101, CD52,
ARHGAP21, MMAA, ALAS2, FANCC, TLR3, ZDHHC22, UROS, ARL13A, MAP1LC3B2, MPDZ, FKBP3, POLN, SMIM13, PARP14, ULBP2, MAOB, SYTL4, RFWD3, CDK16, PDIA4, ZNF212, SAMD3, PNRC2, DIPK2B, HDAC1,
CAMK2G, PTGES2, ECM1, DOP1A, LYRM9, DOCK9, HINT1, OR6C65, DUSP13B, B4GALT2, CCL1, SLC25A29, CNOT7, TMEM70, COL11A2, RBM26, UBE2Q1, H2BC17, NUDCD2, RIPPLY1, RHPN1, CSNK1G1, AGRP, APOBEC4, RCN1,
SH3BGRL2, IFNE, MYLK2, MKNK1, SLC29A2, SLC5A11, DOK3, CD46, ACCS, SLC66A3, LYSET, DNAJB4, LAMC1, OR51E2, LAMB4, RGSL1, KRT12, PPHLN1, GJA1, SERINC1, CDKN1A, IFI6, ZNF304, HEPACAM2, SYNPO2L,
PRKAR1A, CLEC16A, PRRT4, ARL11, PARP1, ECPAS, DES, SEPTIN10, TXK, MTHFD1L, KRTAP19-2, HOXD9, ZNF503, CPT2, CHRDL2, TCP11, OIT3, C8orf33, LYZ, PSEN2, CDKN2C, ST3GAL1, CT83, MYL12B, PABPC4,
NT5DC2, ACKR4, AVPR1B, ZNF17, RXRG, UBD, GCHFR, STK38, HMBOX1, TCHHL1, TMEM207, CTNNA3, SHISA4, SLC2A2, ERCC6, STARD6, MEF2B, BRME1, ACAP3, GRID2IP, ANP32D, ENSA, SOCS3, GABPB2, LAMP1,
NKTR, UBXN2B, ZC3HAV1, DCDC2, ADK, C2CD4D, ZNF397, ZMIZ1, TOR1A, LIM2, SLC18A1, COL6A2, IFNL2, TSC22D3, PRSS37, MAP9, PAK1, DTNBP1, LMOD2, RBPJ, WDR20, HEMK1, SLC44A5, LRRC10, STK24,
C1orf141, L2HGDH, VPS13B, LDB1, IRF6, ZRANB1, BDNF, PBOV1, PLP2, DDX19A, AK1, CACNA1C, IER2, ADPRHL1, PHYHIP, TEX12, IGFL4, TTLL11, TM2D3, DRC12, MSANTD4, RHOXF1, SPANXN5, MIB1, BOD1L1,
MTNR1A, RBIS, DPEP2, DCP2, OGA, ERICH4, IFNW1, ETNPPL, EEIG1, ENPP3, OR7D4, CCDC42, HADH, SLC16A1, ADAMTS8, MAML1, KRTAP3-2, ZNF879, HJV, NINJ2, RPTN, MTRFR, SPMIP10, GON7, SMCO3,
AZIN1, PDE6G, CHAC2, CPNE3, MRTFA, ACP5, GP2, TBC1D22B, TASL, GNB3, C1orf54, YIPF5, NDUFB5, VIT, TMEM170B, C16orf78, MICALL2, PHYKPL, ALLC, SLC52A2, ALKBH8, ODAD3, CLBA1, CTIF, BSG,
FPR2, SND1, TOMM6, LEP, S100A6, FTHL17, ZNF79, THEM4, SELE, POFUT4, PAIP1, DUXA, ZNF696, ATXN7L3B, PLA1A, UGGT1, CYP19A1, H4C1, N4BP2, TREM1, PTGES3, GPAT3, TBC1D21, PRR9, FOXP2,
LMBRD2, SLC27A4, ARL6IP6, ZKSCAN5, POC1A, ARMCX3, TSN, ZBTB8A, FOXH1, ITIH1, RHOT1, AKT1, RILP, MRPS33, GRAMD1B, ACBD3, NAA30, SRPX, OCM2, CZIB, TCF4, CAPN6, TECPR1, SELP, TNFRSF9,
ZNF429, KRTAP5-10, SLC30A5, KAT2A, PDE12, DDR1, TPD52L2, STMND1, ARL9, ADCY5, ID2, TLR4, TAGAP, SLC25A38, PEF1, C1orf122, CFAP70, SIPA1L2, ZIM3, SPACA7, TRMT9B, GPR37L1, SHARPIN, PPP3R1, PATE1,
TUSC2, SLC35F6, LMNB1, ZBTB34, ALS2, DIO1, C9orf152, HCRTR1, REXO2, SLC5A9, THYN1, RPUSD1, LUZP4, GUCA2A, CDKN2AIP, YIPF2, GARIN1A, C1orf50, THY1, CHST8, GPATCH8, TCP11L1, TNIP2, LYSMD1, BRIP1,
PMP22, RHBDL2, ZNF92, ARMCX2, ALDH3A1, LBR, GTF2H5, CALML6, NUSAP1, MUCL1, KCTD4, BNIPL, PLCD4, IFI27L2, DHX35, ZNF121, RHOBTB2, OR5K4, LENG9, HSPA12B, IGLON5, EIF5AL1, TNP1, CFAP300, CHTOP,
CD34, FAAH2, DGAT1, RNPEP, UBE2J2, NEU3, IL2, GRTP1, NOX1, RPS6KL1, ABHD17A, SZT2, OR52B2, CFAP43, STUB1, MROH7, TRIM46, ACYP1, BRPF1, ST8SIA2, TNNT1, ANO8, IRF2BP2, SUMO3, NDUFA5,
TMEM35A, RD3, AIMP2, FBXO4, NIPA1, CEND1, DNAJC19, MUSTN1, JADE3, MYL12A, FGF7, CCNYL1, KGD4, DOCK6, BTK, KCNJ1, TMEM175, C8orf34, QPRT, ZNF706, DDO, PRUNE1, WIPI1, LDLRAD1, MMP16,
H3C7, TMPRSS11E, ECSIT, RTN4IP1, TM6SF2, STRADB, PRND, USB1, CPEB2, BRCA1, ITIH4, H3C4, PROKR2, HPCAL4, KCNK2, TRIM35, ZBED8L, GGA3, TRIP6, SEC11A, ICA1, CCDC51, PCGF2, CBR4, ATP11A,
COMMD6, SPINK2, MRPL1, CALM3, NARS2, TMEM44, SLC51B, ITIH6, UBE2U, OR6C2, GLI4, AQP10, E2F3, KYAT1, VCF2, GPR82, FAR2, OR2AP1, CPLX3, F5, SLC1A7, JUND, ST3GAL3, MRPL11, KRTAP4-9,
CDC42SE1, ADAMTS20, ENKUR, LGALS2, TRIP13, GYG1, APC, SPATA18, VDAC3, SLC9C2, SLC25A46, HECTD3, CNOT6L, OR51L1, PRKAA2, PDE11A, DNAJB13, TMEM39B, DNAJC1, ZNF839, BICDL1, KDM7A, OTUD3, TRMT11, FAM168A,
ECHDC2, CGA, IL22RA2, TMEM45B, CD83, EMP1, ZFAND2A, GPR22, LRRC63, CELF3, REEP2, MT1H, CAMTA1, CDNF, MRGPRX2, SLC25A5, AMBN, BHMT, IL36RN, NAA60, IQCF5, AMN

Gene list: HCC1187
cell line derived from Breast Carcinoma Tumour (Cell Model Passports, SIDM00885)
Link: https://depmap.org/portal/cell_line/ACH-000111
